Set: RAJI
Species: Homo sapiens
Database: Harmonizome dataset Klijn et al., Nat. Biotechnol., 2015 Cell Line Gene Expression Profiles
Set type: cell line
Association: gene-cell line associations by differential expression of gene across cell lines
Measurement: gene expression by RNA-seq

High expression (1639):
CD27 CD27-AS1 LOC100133091 MTO1 TFEB SNHG17 GNG7 NSA2 LOC401127 SMIM45 ICOSLG CATSPER2P1 SYNGR3 CAMLG ZBTB2 ATP6AP1L EEF1A1 ANAPC16 LOC649330 UQCRBP1 HNRNPCL1 CCNB1IP1 YBX3P1 GOLGA2P7 SENP6
SNHG7 EPB41L4A-AS1 LOC100134368 LOC642423 IFI30 MTFP1 RPLP2 LOC440300 CLEC16A LOC439994 OLMALINC NACA2 S1PR2 RPS28 DUSP22 NUTM2A-AS1 ASPHD2 RPL22 USP45 RPL23AP7 STX18-AS1 ALKBH7 TFB1M LOC100289495 PITHD1
CRYBB2P1 ZNF628 ZSWIM9 SNHG5 NDUFAF2 SYF2 IRF1 ZDHHC14 NT5M LOC100506804 TAS2R14 TNFRSF10A-DT LOC440434 MT-TQ MT-TI DAZAP1 MRPL34 BBC3 MED26 SUPV3L1 LOC730257 AURKAP1 CARINH LOC100653247 MRPL45P2
TTLL13 STARD7-AS1 CEPT1 SLC29A1 LOC285074 TBCA LINC00471 LOC642361 TTC9C SNHG32 LOC728323 ARFRP1 COX7A2L TAS2R68P IMP4 SOCS1 ZBTB24 LYRM4 ZDHHC18 CCDC28B SOWAHD LOC100506753 GAS5 TMEM38A SNHG1
C1orf50 LINC01128 SRP54-AS1 TOMM20L THAP4 NECAP2 RNF126 LOC441242 SNHG15 GCSH COX7A2 ZNF33B TIMM9 RWDD1 MIR4426 RPS25 POLR1D RBM38 CCDC74A MIR4700 MIR943 CFL1P1 RPL11 LOC407835 LETMD1
MICOS10 RELB KHDC1 TAS2R20 SPACDR LOC100506548 PEX5 LOC100128416 UNC119 RPS7 PIK3CD HIGD2A TZMP1 HNRNPA1P10 TNFSF9 AXIN1 DPH5 FOXK1 PGM5P2 TBC1D22A RPL19P12 RAB41 MYLIP CCDC62 RPL18A
MTHFD1L ADORA2A THAP3 LOC100507546 SRP14-DT CNNM3-DT FHIT FBXO41 UBXN1 TGIF2 ZNG1F MIR4639 SNORD32A RAET1K MPLKIP SLC16A1-AS1 ARRDC3-AS1 DCTN1-AS1 SNORD38B ISG20 SH2B2 RNASEH1-DT P2RX5 MIR3654 NFKBIL1
LOC100291105 ATP5F1D ORAI2 DNPH1 SNHG4 ANP32CP GCSAM TCEA1 RNF5P1 CCDC12 MIR1226 MZT2A MID1IP1 LOC390806 TMEM222 SLC39A9 DNAAF2 NACA4P RPL36 LIAS HESX1 GAS5-AS1 HSD17B6 RPS27 KTN1-AS1
WIPI2 SNORD55 NFKBIE TRAF3IP2-AS1 ZNF593 RPS8 SDHAF4 PCIF1 SLC25A6 PPM1A BCL2L11 SLC43A1 FAM220A FAM162A PMS2P2 DCAF12 SLC25A38 TRAF4 KLRG1 SLC2A5 TCF3 CCDC192 SNORA7A EIF4B TSC22D3
NPIPB5 EEF1G LIMD2 ALOX12B KIF3A ALDH5A1 MZT2B ITGAE SNHG8 APRG1 SNHG3 RPL5 RPS18 AMZ2P1 WDR74 PVRIG FNDC8 EIF3IP1 ZNF581 NUP42 FAM216A FOXK2 SCARNA9 YEATS2 EIF3J-DT
SNORD20 ADORA2A-AS1 LOC100507250 WASH7P CSRNP1 FAM86EP SPDYE3 SLC25A19 PSPN CPLANE2 TSTD3P LOC648771 PABPC3 ZNF282 LSM12 ZNF263 PRH1 SLC25A27 BTBD1 GRHPR PIK3IP1 TMEM81 SNHG6 LOC100287015 ZNF138
ROCK1P1 UQCRHL INPP5K NEK8 PPARGC1B MIR1244-2 SPARCL1 RPL24 A4GALT SCARNA2 NDUFA6-DT EIF3F RPSAP9 RPS10P7 RITA1 MTA1 MIDEAS CBLN3 LOC642441 DLEU1 LOC100506476 PMS2P4 LINC00847 RIPK2 ATP6V0E2-AS1
UBOX5-AS1 ZNF48 MIR4667 AMFR LINC00115 SMG1P1 FCHO1 DRAM2 CIMIP7 MIR630 RPS20 FAU CCZ1 SPATA24 FAM135A RPS12 ACTR3B LYRM7 VAMP1 CHST5 DEXI DARS1 PPP1CC HILPDA TSSK6
VHL CARM1 C15orf61 UBE2B BAG1 EEF1B2 LOC285819 CCT6A2P RPL23P8 SNORD15A ARL15 PMS2P1 SNORD68 RNA28S5 SLX1A ANKZF1 DBIL5P EML2-AS1 KCMF1 LOC100287042 KATNAL2 RPIA TESK1 EIF1 ZFAS1
LOC100505564 VDAC2 KANK3 CD37 CSK CLPP MIR4742 GRK6 SLC25A33 PRDM2 MKNK2 PCGF5 KTI12 LOC100130219 BORCS8-MEF2B MTRNR2L1 MEF2B PRELID3A LTA4H OXA1L UIMC1 FLJ21408 BFSP2 MPC1 SWSAP1
SLC25A26 ZBTB25 TAF4B TMEM39B CPSF4 EEIG1 CERS4 DUSP28 IMPDH2 DNAJC8 RNF19B TMEM231 ARID3C RANGRF IKBKE-AS1 YBX3 LOC389247 AKIRIN2 SNORA68 RNF113A BTBD2 RNF144B MIR1909 NAT9 WDR38
DMAC2L UBE3D CEND1 SNX11 MRPS5 UBIAD1 LOC100506248 NRN1L RPL13A CFAP68 AFMID ZNF277 RPL15 CD99P1 RPL21 POU2F2 CORT POLR1HASP FLT3LG PDCD4-AS1 SNHG12 RPS10 GNA13 PKN1 MRPL42P5
LTB ZNF777 EIF2D NOP53 RPL10A PKIG RPL27A LOC100507462 MIIP FAM86C2P RPS9 PTDSS1 ATG3 ZFAND4 PPA1 MGC72080 RPL14 PTAFR MRPL36 SLC35E1 NUDT2 BTBD18 RTRAF PIM1 AKAP8L
CISD1 PPP1R8 N4BP3 TRIM14 ZNF589 MTRES1 UBALD2 RP9 PNRC2 ZNF768 NFYC GCNA UBE2O RNF138P1 TOMM20 BTF3 C3orf49 PMAIP1 RPL13AP5 RAD17 UCN C10orf143 PSMB9 SAMD13 SCARNA17
EIF3E FAM117A LAMTOR4 NAP1L1 LOC100129924 TFAP4 SDHAF1 PITPNA-AS1 COX17 FBXO42 LOC100132352 ZEB1-AS1 FAS DOK3 RUMY4 MIR600 CBX3P2 AUNIP STAG3L2 MCMDC2 MRPL48 LOC390937 ACBD4 FAM241A DDX11-AS1
WDR11 SNORA75 TWNK RMND5A BANP TRIT1 PPM1M SFT2D1 RPL38 NUS1 CATSPERH SLC27A5 ILRUN CLEC4A NOB1 RPP25L SNRPA1 RHCE HASPIN HINT1 SNORD42B CDK7 IDH1-AS1 TIMM44 ESRRA
VPS51 TIMM23B DYM SNORD46 SUMO2 PRDM10 CCDC30 SYNGAP1 SNORD48 TIAM2 EHD1 SWAP70 RPL8 RPL4 UXT-AS1 SLC15A4 LOC100505932 IGFALS PRKRA RSL24D1 LOC400590 POLR3K GPATCH3 WDTC1 RPS14
EIF1B-AS1 SNAPC5 ZC3H8 LOC100507634 PPP1R15B GRN TMEM242 GTF2E2 EIF2S3 CSKMT RNF5 SNORD104 POPDC2 THG1L IGBP1 ARL2-SNX15 ARHGEF18 SLC25A35 MIR4271 MGC16275 SECISBP2 SNX31 SMDT1 ECT2L ZNF408
GEMIN7 SMG1P5 QARS HSDL2-AS1 DDX41 TTC21A WASF1 UFSP1 LAGE3P1 SESN2 MIR4707 YARS1 CCNG1 CDCP2 C9orf43 MTIF2 POLR1E MIR1204 CDC42SE2 PMS2CL GLRX5 CENPM GPN2 ZNF487 RUMY2
AK2 TATDN3 HSP90AB2P RRN3P3 APOL3 RPS2 COX5A PMS2P5 UBE2R2 LYSMD2 RPL9 GMPR2 MCRIP2 SMIM20 FAHD2CP MIR1227 GTF2H2C RPS10-NUDT3 NELFA RPS6 GRB2 MMEL1 STKLD1 OVOL3 FAM174C
ZNF653 CXCR5 TRANK1 AK4 RPL32P3 ADPRM MOB3A CIAO2A USP6 BBIP1 TAF9 NFKBIB ANP32AP1 ACP1 NBPF11 TMEM253 PTGER4 SLC25A32 EBLN3P ANKLE1 CCT6A3P DSCC1 NOA1 SNORD38A SUGT1P3
PRKAR2A-AS1 RAB24 VESTAR C1D MMS19 GON7 ELOA-AS1 TMEM18 LRRC70 RASGRP1 TLR9 EIF3J TMEM183A DCP1B LOC100505942 ACRV1 LOC100506023 FOXD2-AS1 LOC493754 MIR1244-1 LOC644762 RPL39 RPLP1 NDUFAF3 ETV6
IDH3A MEF2A CPNE5 B3GAT2 SPACA9 WBP11P1 YBEY DCAF10 CDKL1 GMEB1 MIR4746 DUSP2 LOC100508408 UBE2MP1 TRIM65 LONP1 QTMAN PDCD2 MIX23 LINC00310 SS18L2 TXNL1 NOL7 IDI2 SPG21
UST USP30-AS1 MIR658 UCP2 SLC17A5 P2RX5-TAX1BP3 RPGRIP1 YRDC RUMY1 RPL7 NKAPP1 PKD2L2 TMEM161B-DT SHLD1 CENPH UPB1 SNX3 SUZ12P1 OARD1 PIP4K2A RNGTT LOC100506379 MPST UPF3B HMGA1P8
EXOSC7 TMC3 MRPL4 SNORD52 LIPT2 TOB1-AS1 TNFRSF13C MRPL23 ZHX2 TMEM183BP MND1 SLX1A-SULT1A3 SEPTIN6 EIF2A FCRLB INO80B NPPA-AS1 RCC1 SNORD89 OXLD1 COA8 ACAP1 NUP210L LINC00921 TICAM1
AIP ZNG1A NDUFB8 LOC100287497 PPP2R3B CCZ1B CSNK2A3 SLC66A2 CYFIP2 RPS29 TAS2R19 GNMT TNIP2 H3-3A FBRS PRORSD1P EEF1E1-BLOC1S5 EIPR1 COMMD6 SMG1P2 EEF1E1 RAPGEF1 FAM87B CUTC LRRC23
TOMM5 TMEM232 H1-4 OCEL1 PCBP1-AS1 EEF1AKMT2 TAF1D EFCAB12 FNBP1 LOC100652758 PSME1 PRXL2B HECA LOC100508329 EPOP RPS13 MT-TW ECSIT PCNP DUT NDUFA7 MIR4641 ATP5PO SARS1 MAN1B1-DT
TANK GUSBP4 WTAP CHCHD7 MRPS27 CD79A TXNL4A MYL5 BGLAP NUDCD2 PFKFB4 THAP11 WHAMMP1 PPP2R5C ST7-OT4 LOC100507599 BUD31 LOC100506922 UXT TIMM29 MTRNR2L8 SNX2 LOC644794 EPCIP-AS1 CLK3
RPUSD2 SDHB SNORA66 LINC00926 DMC1 TREX2 ARL2 HCG27 CAB39L ZNF740 LINC03124 SNORD21 APIP ACP4 KLF16 LINC-PINT SNORD81 EIF2S2 UVRAG SNHG11 RPL28 HSF2BP CNBP MCAT RPS16
PHGDH NCBP2AS2 ZBTB48 LINC00987 MIR600HG SLC12A2-DT SNORD18C RHEBL1 PLCXD1 EML2 FAM117B REXO4 ZBTB32 STX12 LOC100289098 ATP5F1EP2 SAXO4 SNORD102 LSMEM1 RPL17 RNF32 C3orf62 LOC653739 UBTF CCDC28A
ARIH2OS RMI2 PMPCB MRPL45 CCDC88C TAF5 ARMC2 HSCB ST7-AS2 VMA22 RPS3 TRIM11 RASA4 MECR LOC100128164 ATP23 ECE2 RPL3 LOC100289561 CAVIN4 YWHAEP1 CBX7 SLC7A5P1 LIPE TCTN1
RASA4B SUMO1P3 UPF3A GMDS-DT C17orf58 SNORD54 NSMCE3 LINC00339 CD72 KASH5 SNRPE DCUN1D2 LINC00663 RPL12 KIF9-AS1 FTH1P3 RPP38-DT EIF3M ZNF107 MIR4680 MTRF1L MBLAC2 SIMC1 PPP1R9B ZRANB3
MFNG MXI1 TOR3A CTRL UPF2 LOC100287329 CATSPER3 PLEKHG1 CHKB-DT LOC401010 TRIM52-AS1 PFN4 C22orf15 MIR7-1 GATD3 BCL6 CCDC69 SLC25A36 ZNF232 SNHG29 ZFP69 RPL32 PDCD4 TAP2 BIRC3
MRPL53 NPIPA1 NFATC1 AFG3L2 ZNF696 TIAL1 ZNF430 RGS19 LEKR1 PLEKHM2 CD82 DNAJB2 RFXAP SIRT5 LOC100507395 E2F5 RNF220 SMG1P3 UNC119B CNOT10 YDJC PTPRCAP SNORA33 FBXL14 VPS37D
FUT2BP ZNF296 TOP1MT MTRNR2L2 SMIM26 C9orf85 MZT1 IZUMO4 SNRPD1 PTMA PVT1 NADK CD83 APEX1 MGC15705 FAM227B LINC00957 PRR29 RPL23A PUS10 BLMH BCL7A LOC100652897 CLDN15 MDM4
ZNF561-AS1 PATL2 TRMT10B LOC100130157 TMEM86B CLCN6 AKAP17A SNAI3 KMT5A CHAC1 MRPS34 ARRDC2 LEAP2 TRAF3 RPL37A SPRYD7 SCIMP SNORD50A SNORA21 HNRNPA3P1 LOC100507071 ELL3 SMAP1 CKS1B CD22
LOC100129781 NFYC-AS1 RPEL1 RBM26-AS1 LOC100506504 HK2 QRSL1 ZCCHC2 CDKL3 GRK4 RPL26 SDHAP1 UBL7-DT CPSF3 CELA2B LOC100289361 SNORA69 ZCCHC7 JAGN1 TRIM69 RWDD4 LOC100506844 PRMT2IP LOC653712 ZNHIT3
CCDC124 HOMEZ MRPS33 RPL35A DEAF1 CUEDC2 SLC23A1 ACADM ABHD6 NOAZFP RNU2-1 ZNF174 ALDOC GPHRA POLR2J2 TLR1 FAM53B C16orf46 LAMB2P1 MAP4K1 MRPS6 C19orf38 RPL23 TADA2B RNU2-2
ICMT-DT GARS1 PCK2 THAP9-AS1 MAF1 CCDC163 LOC100130950 LOC401052 ZNF844 LRRK1 NFKB2 TMEM243 RPL13 TIGD4 RPL35 KCNN3 USP50 METAP2 LRRC37BP1 PDXP PEX3 RNF7 RTCA-AS1 HVCN1 MRPL22
PSMG2 MIR4741 WEE1 CNST PILRA PDRG1 CUTA SSU72 WASF2 SNORD36C RPP21 LOC100293704 LOC389906 PTDSS2 CDPF1 HSF1 CYRIB LOC729088 RHOBTB2 ASMTL-AS1 RPL17-C18orf32 CDC26 TPGS1 IQUB NUDT8
CCDC122 CCDC106 INCA1 ANKRD34A TIFA ATP1A3 PER1 RACK1 H3-5 FCGBP N4BP2L1 ACBD6 ZNF273 STRBP EMC9 SNORD58C MIR4750 LOC643387 CD74 UQCRB SNORA73B MRPS31 SSH2 ZNF706 PARK7
ARL14EP ZNF77 CSNK1G2 R3HCC1L PTCD1 SNORA52 CCNC MAP3K7CL SHISA5 CAMKMT PRDM15 LOC400927 UBE2J1 ASF1A SF3A2 KCTD2 CDK18 CLEC2D TUT1 UQCC6 PPM1K APBA3 NPM3 SNORD37 POLR1C
BYSL PIM2 EEF2 SERP1 FLJ44635 GEMIN2P2 ANGPTL6 ZFAND1 RMRP NLRC5 IKBKE RPPH1 LOC100128105 CTH SNORA72 CLPX ZBTB12 MIR3940 MAN2B1 ESR2 NDUFAF5 OPRL1 CFAP251 DENND10P1 UPK3BL1
SLC26A5 SERPINB9 PCP2 PRELID3B FAHD2B SMARCD2 USP25 OLA1 DRC2 METTL26 LOC100507258 RPL27 LINC00852 SNORD4A CHCHD4 CRLF3 TAF1A-AS1 PHB2 EIF5AL1 SYCE2 EIF3L SNORD119 HSH2D HYPK UQCRH
ATP8B5P RAD51L3-RFFL MAP3K15 TMEM69 TSSK4 LSS SCARNA10 P2RY11 SNORA27 MIR922 MRPS30 C16orf95 GPR146 ZNF22-AS1 PANK2 WARS1 DOT1L UQCR11 RIMS3 TNIP1 ACTMAP WRAP73 PUS7 DCK PARP16
FBXW11 SNORD6 ENTPD3-AS1 SNORD12C IFIH1 POLR2J3 BCL2 RASGRP3 KLF13 R3HDM4 SNORA17B PHF3 CLYBL FAM78A PIERCE2 USP2-AS1 MED30 GGCT IL15RA TERF2 STPG4 KDM2B PHF11 HLA-DOB CCDC73
FAM86HP POLR3G CCT6B APLF RPL23AP82 ZNF106 MSS51 RNASEH2B RBM44 CRTC2 SNX15 LOC100128130 ATP5MG LOC100133315 MARS2 ENO1 ATE1OSP NDUFAF8 SNORA24 RFFL VCPKMT SMIM8 IQSEC1 FP6628 TCAP
ACMSD MIR4435-2HG IPMK MRPL18 JADE2 PPCDC SMAP2 SLC6A16 C1QL3 TBC1D10C NPIPB4 SNX32 RPA2 SNORA64 AK9 IRAK1BP1 H4C3 NPIPB3 LHPP GPSM3 MIRLET7D MDS2 SNORA20 RRM2 FAM186B
EIF3G LOC283788 DICER1-AS1 SNORD60 SNORA3A ACSBG2 KIAA2013 SNORD78 USP42 HLA-L LOC100507670 MTCP1 MIR1291 NPIPB11 MPI CTBP1-DT SLC6A9 SERBP1 CALHM2 ARHGAP45 RFNG SCMH1 GPT2 SNORA59A SCAF8
APOBEC3F SRF CMC4 PXMP2 MTND2P28 LOC100506302 ZSCAN16-AS1 STAG3L3 OTULIN ATP6V1G2 HINFP EIF3H CTU1 TAF15 LOC389831 CCNH EPS15 TOP1P1 RPS3A ZNF318 BLOC1S6 NDUFV1 THOC3 ARL16 LOC100506276
TMOD2 RND1 SCAND2P ZNF101 NSUN5P1 SNAP23 SNHG33 INHBE PNP DOHH RPS23 ALX3 SLC4A1 ATP6V1E2 LOC100129033 SETDB2 CIMIP2B KDM4B SYNGR2 CATSPERD SCAMP1-AS1 RASA4CP VOPP1 LOC100506713 PROB1
MTX2 BLOC1S5 WRNIP1 CDS2 CCDC32 H3C2 HAGHL GRPEL1 OSBPL10 ST6GAL1 PCGF6 MIR3620 SNHG19 ZNF815P REPIN1 CSNK2A2 ZNF407-AS1 TXNL4B NDUFA11 XTBD1 IQCH-AS1 RAD51B LRRFIP1 CCDC51 CIDECP1
PQBP1 DDN PPIF ARMC10 MRPL44 RNF187 TAPT1-AS1 RPL30 WDSUB1 PPP5D1P FLJ41757 LOC100130705 SNURF LOC100506114 ASMTL RPL19 RPL6 PPP1R2B TMEM217 TLE3 GABARAPL2 CDC40 ATG4C POLR2E PSMB8
DDB2 FAF1 KLHL21 CCDC174 ORC5 TFDP2 CLHC1 MAP2K7 SNRPN ZSCAN32 TNK2-AS1 SLC4A5 CCDC162P GATAD2A ACRBP SNHG21 ASB13 MAFG-AS1 ITPA STAG3L4 LOC283887 THOC7 PARS2 FERMT3 PLEKHA3
PKD1L3 PALD1 HPRT1 MALINC1 EXOSC1 PGLS MED18 RMP64 ZNF639 PRR3 MIR3615 PCMT1 ZNF787 CLNS1A COX14 FAM86C1P ANKRD16 RASSF2 MUSTN1 ZNF22 FAM107B KLLN TTC16 GRAMD1A ZNF670-ZNF695
U2AF1 C15orf40 SNORD69 DRD4 MIOS KRABD5 PROSER1 SNORA2C LRRC28 RAB3GAP1 SSNA1 GORASP1 WASHC2A LOC100507217 TPT1-AS1 LINS1 BRICD5 SGTA RPL31 PSMB10 THAP2 GTF2IRD2P1 MCEE HLA-DMB MYC
DENND1C CXorf38 WAS MAP1LC3B2 EOLA1 PHKG1 CAMTA1 TMC8 TYSND1 MRPL10 BRD2 SINHCAF MIR1279 RPS4X CC2D2B RASSF5 STAT5B SLC7A6OS ZNF747 ZNF252P-AS1 SNORD1A NDUFAF4 CFAP61 ATPAF2 LOC654841
ASB14 LNP1 SF3B6 PXK PTENP1 MIR93 LOC100130856 ZFR2 CCDC13 RPL34 UBXN11 MAP2K1 LINC01061 MTFR2 BCKDHA GTF2H2C_2 NRL PPP1R35 SNORA57 APOBEC2 ST7-OT3 ANP32A CIRBP EPB41L4A GRK3
SYVN1 LOC100507557 SGPP1 NAF1 PABPC1 AK8 YJU2 LOC100130987 RNF38 CPSF4L MREG PYCR1 COMTD1 DYDC2 CARMIL2 MRAP RPS17 NBR2 TSLIG3C TEDC1 ZNF251 PIGP ME2 ODC1 CTSS
STX8 SCARNA16 GTF3A HAUS4 GPLD1 ZNG1B FAM120A2P SHMT2 BCAS4 RAD23A LOC283693 DNAAF1 PBX4 TTC5 NDUFS7 BPNT1 LOC100652768 MYO15A PIH1D2 SDCBP2-AS1 SLFNL1-AS1 ZNF57 ARMH1 C11orf65 NUDT18
ANKRD13A C1orf162 PPP2R5E MASP2 ZNF775 SNORA9 C11orf16 COX7C UBE2J2 UBE2D2 BNIP1 PIK3AP1 MRPS18B LYL1
